PMC4060771-170289.f1.pdf-505-SREBF1 SREBF1
Homo sapiens, Enrichr library Rummagene transcription factors

Study: PMC4060771
Set type: gene sets mined from supplementary tables of open-access papers
Resource: https://rummagene.com/

Genes (40):
ACSL5, AGR2, AQP3, ARID5B, ASB4, CASP1, CBLB, CPA4, CRYGS, DHCR7, FAM3B, GABARAPL1, GABARAPL3, H2BC5, HACD1, HOXA3, HSD17B7, IDH1, IL27RA, LCK, LPIN1, MANSC1, MECOM, NECTIN3, NR1D2,
NT5E, NUP58, PLA2G2A, PRXL2A, RBKS, RNASE4, RNFT2, RPS6KA5, S100A11, SESTD1, TAF9B, THBS1, TNS3, TSPAN8, UGT1A6
